POLR2AphosphoS2_CH12.LX_mm9_1 (part 1 of 2)
Mus musculus (genes given as human orthologs), Harmonizome dataset ENCODE Transcription Factor Binding Site Profiles

Set type: transcription factor binding site profile
Association: gene-transcription factor binding site profile associations by binding of transcription factor near transcription start site of gene in cell line
Measurement: transcription factor DNA-binding by ChIP-seq

Genes (5246):
IGSF8 NFKBIL1 SAMHD1 NPM3 CHST14 MRPL9 TMEM35B MFN1 TLCD2 IQCC FECH MARCKSL1 CAP1 H3C11 MZT2A ZNF281 FAM32A RRP7A ATP13A3 DVL3 PRKD2 NOXA1 DDX27 ATRAID SNORD89
MIR147A RCC1 MAP3K7 GAS2L1 ZNF638 ZSWIM3 H2AC13 PRPSAP2 GCLC CEP83 C1orf53 MRPL15 AMPD2 ZNF706 RASA1 RAC1 MED29 RANBP9 POLR3B CELF1 ZNF627 SAYSD1 OAZ1 DDRGK1 SRBD1
GLOD4 INO80 PIGT CMTM6 EHBP1L1 SNORA24 BTG2 TRAF3IP2 CNPY2 SRP14 AOX1 CHTOP UQCRB PRDX1 MYPOP HMGN2 SEC24B SLC44A4 PPP1R11 CHST12 PRMT7 SMYD3 BTBD6 MIR877 ZFAND5
ZNF821 NRDC PCNX1 DHRS1 PGRMC1 LMNB2 AHCTF1 G2E3 ANKRD13D HIP1R HLA-A MEF2D EDC4 MRPL33 ZDHHC24 SETX ANP32E GEMIN2 FOXP4 RAB3GAP2 OST4 QTRT1 TCF3 LGALS3BP KMT5A
SMC1A AMMECR1 ZC3H12C TARS3 ARIH1 PLK2 BAX PIAS1 SLC16A3 TOGARAM1 TUBB4B MRPL47 CILP2 POMT1 CD40 POLR2A VMA22 TIGD3 TTC14 KNTC1 CYP4F3 MRPS16 PGD MDM4 GAPVD1
EPHX3 ANKRA2 HELZ2 SLC33A1 MTRFR FNTB SCRN3 NIT1 TAOK2 DNAJC9 ATOX1 H2BC3 TYW1 SLC15A4 CPSF4L TMEM123 PPIE RPL10A DNASE1L1 MAVS TMEM25 CCDC62 GSTO2 AMD1P2 MAD2L1
SYCE2 NDUFA3 MED15 AATF ZNHIT6 MOB4 RBM15B AMDHD2 BOD1 SMOX SCAF1 TMEM33 SCARNA17 FANCM IRF2BP1 MAD1L1 BIRC2 VHL THTPA TUBGCP6 MRPL43 SNORD93 NOL3 COXFA4L2 DIDO1
REV3L ZEB1 TAFAZZIN CTSB BLVRA PNPLA3 CNIH2 CIRSR SLC39A6 ARMCX2 RP2 MIR219A1 SNORD22 DYRK2 ABHD11 ESAM TM9SF2 TBK1 OSTM1 ADCK2 CLTB CEP85L CAB39L CDKN3 MECP2
SIGMAR1 CCDC43 ZMYND19 NUP155 CENPN FBXO10 TNFSF9 R3HDM4 SFR1 ZDHHC16 WDR83 SLC38A10 ZGRF1 NCAPH ATP6V0A1 LRRD1 MPC1 KISS1R UTP14C KHNYN NRAS ZBTB24 USP8 OTUB1 MBLAC2
ITM2C CMC2 RAP1A PSMF1 CMTR1 MRPL53 MAGOH NRBP1 LGALS4 CHD7 TUBB POLN PCED1A ATP6V1E1 MCTS1 MRPL38 PPP6R1 MAGED1 FBXO30 TSSK6 FBXL4 ZNF784 TERF1 SUPT4H1 EP300
MIR875 INCA1 SDCBP2 CC2D1B ADH5 SIRAL2 PGP SNORA61 PNMA1 H2BC7 NDUFV3 SAR1A ZMYND8 MTA1 STRN4 EMG1 DNAJC27 PRELID1 LARS1 RBM6 SPINDOC CEND1 ROCK2 ARL6IP6 IFITM5
TBC1D10C JMJD8 GNPDA2 HSD17B12 BCL2L13 SNX20 VPS39 DLAT PABIR2 SNORA28 PIGO GMPPB RNASEK ARHGAP30 GPR155 PLIN3 YTHDC1 WDR37 SLC30A9 ARV1 NELFCD TMOD4 PPIB INTS13 SHC1
TEX38 SEC31B TMEM198 ACSL5 ASCC2 TMEM132A KIF5B FAM53B INO80C KIZ ADAM21 EFNA2 ZFP3 MRPS6 PSMA6 MAGEB3 UNC93B1 CHRM4 RNF146 SSR4 STUB1 TAF5 ATP11C PALS1 PRSS8
HPS6 UBE2S SRP19 RITA1 PLEKHA3 FLOT2 KCTD5 ADORA2A ZNF266 EID3 GCSH TRIM5 LMNA PCNT BCAR3 CEBPZ OGG1 CRIP2 AP4B1 PCDH17 TPR PDXP SRP72 SPRYD4 PSAP
YOD1 EAPP FAM209B TTC9C C8G NABP1 SATB2 SF3B2 PIH1D1 LRRN4CL FANCA CCDC127 TRAPPC6B CWF19L2 ABCF2 FZR1 COQ10A DHDH FIBP SRR UBE2G2 LAT TIGIT DUS2 PCIF1
C1orf174 TRAM2 AKAP1 MPHOSPH9 ISYNA1 DNAJC4 TRPT1 COPS9 MED1 TMEM201 SPPL2A HLA-DRA MRPS30 WDR20 PLPP2 KIAA0319L HAMP ENO2 PEDS1 ARHGEF11 PLEC DNAJB14 KLHL30 NRP2 RHEB
HDGFL2 MEAF6 ATG4B CTPS1 NTAN1 SKP1 SCNM1 ZSCAN29 ZNF451 NCAPG PFDN2 UFSP1 APOOL AKR1A1 SMARCA5 B3GALNT2 COL11A2 PDIA4 SLC2A1 DNM2 FAM50A PAPOLG GM2A LSM11 CSNK1G1
EBI3 SNORD111 DPP3 PRKAG2 H3C8 MYL11 RERE TIMM13 SNORD34 MUL1 PNN CDK7 MRM1 NKIRAS1 ASNSD1 SF3B1 CNOT6L NAGK MIR24-1 ABCC4 ELP2 KRT10 CDC6 COMMD6 MED26
ORC6 NFE2L1 SUGCT ZNF717 FAM216A SLIRP RIT1 SPI1 GPATCH11 HLA-DRB5 LBX2 SMIM24 CENATAC POP7 ANAPC1 PDE7A PARP1 MIR345 H2AX NOL10 CBX6 CNPY3 PSRC1 PUS1 PGS1
SLC35A3 CSPP1 SGF29 SMARCB1 TRIM69 ZBTB9 ENTR1 POMP SEPTIN6 TRIP6 PLCG2 ENDOU KARS1 WDR26 GARS1 BHLHA15 MRPL14 HCLS1 ARGLU1 LDAH KLHDC9 PLP2 SLC25A16 YTHDF2 FLNB
PNPLA2 CCT5 KLF13 CDC42SE2 MLH1 NOA1 EMC8 CRYGS ABHD12 ARHGAP35 TMEM97 TRAK2 ADCY9 H4C11 YTHDF3 MAPK8IP1 GANAB N4BP3 UBR1 SIX5 RECQL4 HNRNPF PYGO2 ZDHHC3 ZFYVE21
WAS TTC19 PIK3R6 FAABTP GLG1 HYAL2 LOXL3 YWHAG NAA10 VEGFA MCAT MAPK1IP1L PANK4 VPS45 BYSL KCTD18 KRCC1 TMEM150A RNF149 MEX3A CATSPER2 CTBS TMEM169 ECM1 RBM4
DHX33 SUSD2 ATL1 LYST MTCH1 IP6K1 RAP1GDS1 SUGP1 MMS22L PSMG1 LBH TMEM64 PLPP1 UBB TSLIG2 FERMT3 LYSMD1 KLHL28 SEPTIN2 ZNF438 TMEM214 COL7A1 PAXX H2BC26 KCNAB3
ANKRD33B NAT9 NIT2 H1-5 MCEE RPS6KA5 GPR61 TMEM235 RASAL3 ARRDC1 ANGEL2 UAP1 LOC100130705 NCOA2 SPATA32 HM13 SMG9 DUSP28 ERCC6L2 RPL29 PLXNC1 SURF6 EXOSC9 GPR68 PPP2R5D
HIPK1 PPIH GMNN AP4M1 SCARNA10 SSR1 APOM DCPH1 VMA21 COX7A2 SNORD104 RNF166 ZFR SRD5A3 SYNJ1 MELTF CYSRT1 RDH5 LRRC18 SRGAP2 MLF2 KDM5A DENND2D ENO3 ING1
CAD SRRM1 TEC PDCD1 FADS6 ZNF208 BOP1 BMI1 EFR3A GPATCH8 DUS1L OGFR TRAIP ETF1 ZBTB22 RFWD3 RGP1 CCDC51 COA8 DNAJC14 CCNQP1 KCMF1 SSMEM1 STAMBP HACE1
PIM3 RAP2C CEP72 MAP2K2 NEMF MYBL2 TMEM243 RABGEF1 COPS6 MAFK TYSND1 DEXI RNPEP HRAS MAEA CDKL4 MIR27B CYBA NTHL1 SLBP PHLPP2 SASS6 RBM26 S100PBP HMGCL
TTC28 PANX1 NUDC PTPN6 CENPA CKAP2 COX5A ZFR2 MLXIP ATXN1 MAU2 NPHP1 TWNK COX8BP PFKFB1 RMP64 ACTR2 GPR137 CLK1 PLA2G6 TMEM220 DAZAP2 RAD50 ANO7 THCYTX
ST7L ASTL POLR1G NLRC3 SH3YL1 RWDD4 ANAPC5 SLC25A2 HARS1 MTCP1 BRPF3 SLC25A34 PLCG1 MRPS2 ZNF322 ZNF771 CITED2 H3-3A SOAT1 LIN7C AOC3 EBP DEPP1 MBOAT7 HNRNPLL
SF3B4 YAE1 CD180 CCNDBP1 PABPN1 C9orf78 CLPP KAT2A GUCD1 WFIKKN1 RBM5 ECHDC3 ALYREF IQCB1 ZER1 KIF18B SNORA52 CAPNS1 REXO4 METTL16 RBKS H3-3B TMEM258 CBARP GAN
HSF4 SUCO SLC20A2 IRF1 ZC3H18 G3BP2 USP4 DNAJC1 MIR451A CAMK2N2 HSD17B8 RHBDL1 EXOC3 SEC61A1 ATP1B3 ZNF830 LENG9 KCNC3 COL20A1 ABHD17A MOV10 ZSCAN21 N4BP2L1 PPP2CA UQCC5
TOP2B SEC61A2 DYNC2H1 CRTC1 EHMT1 FASTK BLTP1 UQCC6 GOLGA3 RPF1 EZR SLC25A30 VBP1 CCHCR1 CATSPERD C2orf69 FEM1C NPFF MRPL1 H3C2 TSACC LDLRAD1 GFPT1 BCL3 USP5
ARMC9 DNAH10 DPH5 CDIP1 RRP9 C19orf25 HAGHL USP36 RPLP2 PDLIM7 PPHLN1 CGGBP1 ASF1A ARL4C FOXP3 TPI1 SPTAN1 CPSF7 C2orf42 SARS1 SAMM50 CEL CCDC47 SNORD99 MYO15A
H4C6 LMF1 TOP1 QRICH1 CD320 H2AC11 BORA MTERF4 GEM USP47 HIC2 GMPPA GRIN3B DUSP19 ERN1 KIAA2013 SAMTOR YWHAQ SLC38A12 PLLP TMEM9B PDSS2 GUSB C12orf57 ZBTB32
XPO4 SNORA31 MSMP ZBTB43 MNT IBA57 NDST2 APH1A UBE2Q1 SMYD4 LY75 PITPNM1 APIP TRAF1 CNOT3 MYO19 ARID4B SLC12A6 KLF6 SH2B1 NSUN5 DHX36 KCTD10 RAD9B PRR22
ATXN7L2 GNMT TAF15 TSPAN4 PSME3 SAPCD1 MPHOSPH8 HES6 HNRNPH3 PLK4 FBH1 HLTF PSMB8 KIFC1 NRF1 ANXA5 TAOK1 TLCD5 CNTNAP1 KAT5 TRAPPC13 CPPED1 SNORD42A SERPINF1 NSA2
MIR5100 CCDC74A CTU2 NUP35 TMEM79 KBTBD4 TRIM62 EFNB3 NUP160 TSLIG1 EPS15L1 LEMD2 RELL1 SUPV3L1 FARP2 DRAM2 ZMYND12 MBLAC1 EIF6 SETDB2 TATDN3 PELO CNOT1 UBR2 DIABLO
ODR4 FBXL15 FAM162A PPIL6 SLC39A7 GLUL CFAP157 PAXIP1 PTMA MIR194-2 TCEAL9 AKNA MIR195 UBR4 NHP2 EHMT2 PLEKHM3 AHCYL2 RAB5B TMEM198B TAX1BP3 ITFG2 MEX3D STX12 AP1S2
DELE1 SENP5 DGUOK HDHD2 DCAF6 RHOQ TIMELESS GPR151 WDR43 ATP5PF H2BC12 MRPL34 TRAP1 KLF16 ELOVL6 TMEM143 ANKRD13C MIR103A2 TPM4 KCTD3 MED12 CCDC6 CDAN1 SUN1 PHF2
BCR NDUFA12 HMGB1 TBC1D17 PNRC2 EIF1AD MIER2 PLAC8L1 SELPLG SH2B2 GNB1 ZNF428 MCRIP1 HYCC1 CDK2 NDUFAF7 GNAS-AS1 ACP4 TERC WDR89 UBQLN4 ABCF1 DPM2 H2AC20 CNIH4
IGF2R CAMP IRF9 DPP8 RUSC1 IFI16 LMBR1L REEP2 PITRM1 RETSAT SOCS7 PLPP5 PARD6B VPS37A VTI1B ATF5 MLEC MTHFS PRR14L CDK8 ARMC6 SPACA4 RAD52 TRIP11 BCAP31
SNORD2 TMEM210 ZDHHC7 MVP ABTB3 PPA1 IDH2 SERAC1 PI4K2A MXD3 TMEM222 ARL9 MTCH2 ELAVL3 ATIC USP19 STAT2 TERB1 EPAS1 INSL3 FAM111A COPG2 BET1 PRMT1 STAT6
PLSCR3 ATF6B RBM33 WDFY4 MSH5 H1-0 H2AZ1 NR2C2 NOP2 ELP6 PCCB KLHL26 ST6GALNAC6 IQGAP1 TMEM238 SRSF3 CMPK1 THOC6 SMG8 PPM1M SPDL1 LGR4 DDB1 ANKFY1 EEF2KMT
PEX3 TRMT61A PITPNA LBR CCNK SNORD73A MIR219A2 SPG7 BTF3L4 BCL2A1 LRP10 RNF208 SNORD92 CUZD1 TEX30 MNMIP1 CCDC71L DHRS4 SELENOI TAPT1 EXOC5 RAVER1 NT5C SHF MRTO4
RAD21 ANGPTL6 IDH3G ATPAF2 ARL6IP4 RSL1D1 PPARGC1B MPP1 CENPO CYB5D1 METAP2 SNORD70 ATG2A TCTN2 MCM7 UTP6 PRKCE POT1 TIPE2 ARHGEF25 GPR132 NAT14 IDH3B GPR180 STAT5A
RPL27 UBE2M FBXL17 CCDC116 DOCK9 PTRH2 HERC1 DDX28 ZNF687 PATL1 ZBTB17 PLAGL2 LOC102288414 ZNF335 ZNF316 ZMAT1 DUSP8 MYO1C GABPA EZH2 POFUT4 P2RX2 RBL1 PHF7 HNRNPUL2
RING1 RRAGC RNU11 MANBAL PHF1 H4C3 BET1L DPYSL2 GPX1 TOPORS LEMD3 EGFL8 FKBP15 ATP2A2 JUN TMA7 FAM117B SERPINC1 ZNF518A DNAJB1 GGPS1 CSF3 VDAC2 MAZ NDUFS3
STXBP2 AP3B1 SCRIB UBTF YPEL3 LRRC8D TMEM131L NT5M BNIP1 DHX30 DCAF17 ASXL2 RNU12 ZNF703 PLAG1 STAG1 ARL4D NUDT17 KLC1 SZT2 RPL7L1 DOK3 KIF21B INTS5 H1-3
PARP2 COX6A1 SPECC1L LRRC14 HEMK1 NGLY1 MTIF2 CEPT1 GTF2I MIR298 EIF4EBP3 BAD SNX1 MTF1 PSMC3 SNORA81 TRIM14 TBC1D25 ECPAS ORAI3 EXOSC4 FAM53A ANKRD17 SLC39A13 CCDC66
NOTCH2 NFKB1 DOT1L IKZF3 SECISBP2 ZCWPW1 MIR503 U2AF1 MTMR1 DIS3 KCTD2 BECN1 ACTL7A SPATS2 ZC3H10 YWHAH MPDU1 ADAM1A MEIOB TRMT10A TP53I13 NAGA RAB20 PCMT1 PRDX5
RHBDD3 PLK3 MCFD2 KANSL2 BBS1 PAFAH1B2 TRIB3 H3C1 SERTAD1 PDF C11orf71 SLC35E2A WDR3 POMGNT1 DLD IFI30 SFXN4 GDAP2 NOL12 PATZ1 DDA1 PDSS1 MRPS33 RTN4 MTHFSD
POLR3E UBE3B LRRC47 C3orf62 ENTPD6 RPF2 HP1BP3 POLDIP3 MSL3 ARFGEF1 ADNP SGTB CHD5 ATP2B1 CARD19 CRY2 GALNS NEK9 EIF2B5 PDE6G PRC1 SLC12A9 BRAP MRPS17 LZTS2
MYSM1 ABT1 TFAM PMM2 TFE3 TGDS NUP58 RAN GON7 RBM38 ADK SS18L2 KGD4 TAF8 DDX19A NUDT16 TMTC4 ARPC1B DBT ATP6V0B CNOT11 LOC100129361 CEP250 PGM2 GTSE1
RAB10 ANKRD16 COQ3 SEC16A CLDN6 PITPNB RASSF2 SSNA1 MGMT BIRC3 CHST3 REPS1 P3H1 GNAI2 GPHN UPRT CHORDC1 TAP2 RUBCNL SCARNA13 ZC3H7A FCF1 CRYZL1 SLC75A1 ATN1
TTPAL TYMS ANXA6 LY96 MIR24-2 PYGB HOMER3 RASD1 SLC47A2 PTPRVP RNASEH2A SNU13 HTATSF1 TMED5 COLGALT1 SF3A1 ATL2 MCM9 OPTN PIP4K2A RC3H2 TFAP4 UBE2L3 GANC RFX7
WHR1 HAUS2 ERFE SLC43A3 TLE5 BRIP1 MCM8 SDC4 DENND1C ZBTB3 RNF103 DLL3 RENBP GOLGA4 AMMECR1L DDX55 MZB1 NIP7 TOMM6 DKC1 MACROH2A1 PFDN6 USP15 H2AC6 EXOC6
YBX1 STK38 PNKD AMACR XTBD1 SELENOK EMC9 RDH14 CRCP POLH SSH3 CBLL1 CARNS1 RBM25 C8orf58 PYCR3 ACLY UNC119 PTPN23 MIDN LAPTM4A PRPS2 LOC101929469 CDK11B SLC6A8
AVIL GHITM MTFMT MDN1 ACTA1 CALM2 MAST3 TNPO3 SNORA70 TFIP11 ATP5ME AREL1 PRDM9 CDK13 METTL3 VARS2 ABHD15 AFG3L2 PHF11 TLCD1 MYL12B P2RX3 ALAS1 PCNP H4C16
CIAO3 ACTL6A TRA2A FBXL20 HHEX SCYL3 NUCKS1 NOP16 SNX21 PACS2 SNORA2B STPG4 PRKAG1 TRIM39 CERS2 PTPN7 ANKLE2 SNORD91A SCO1 ALG13 MYO1F SNORD12 DNAJC3 AMH TRPM7
PPP3CB GOLGA2 RTF1 STYX MSRB1 DTL GSK3B ARTN IARS1 APRT NPRL3 IDS XIAP CSNK1G3 KLC4 TMEM177 H4C13 NACC2 SPCS3 EFHD2 EXOSC1 ZNF668 PAGR1 TMC6 EDEM1
DTX3 SH3GLB2 SLC7A6 LTAP1 PLCD3 ADNP2 KCTD13 SSR2 LNPK ANKHD1 WWTR1 PHB2 MATCAP1 ZNF236 COPS8 MEPCE C18ORF21 SNRPD3 ODF2 TMED6 SLC35E3 DCLRE1B MAK16 ZCCHC9 CCNF
CANT1 TSFM LRRC56 THAP2 DLG4 ELAC2 ATG5 RAB40C TRIM59 GALR2 AIP ADISSP TNPO2 CDC25C OTUD6B TEKTIP1 FABP5 PLA2G4F RIOK1 ZMYM3 IER5L CORT BOLA3 BAG2 MRPS35
ARPC2 ALKBH7 SLX4IP ANKS1A C1D UXT SACK1E GABARAP FAM120B TRADD MTG2 CCDC171 MMP14 ZDHHC9 TRIP12 RNF44 ROM1 PPP1R12C RAD51 HMOX1 MINDY1 PTBP1 PYCR2 LOC728392 IFNAR1
SNORA41 PHAF1 AIFM2 EXTL3 ZCCHC7 ACADS SLC35A2 DYRK4 NUP43 PDCD7 LXN PTDSS1 FDX2 SEC24D DSCR8 SPMIP10 ITGB1BP1 KPNA4 SLC26A1 RAB11FIP3 DNAJB5 ALG6 MTF2 TBPL1 RTN3
NUP62 HYI SLC71A1 URI1 TAP1 TSG101 EEF1AKMT3 TVP23B ATP8B3 NLRX1 VPS51 SLC30A1 SCLY INTS3 C6orf136 RNF13 HVCN1 NCSTN EIF2S3 YARS1 PMEL CDC42BPB SIRT1 AIMP2 PLXND1
RAD23A POLD3 EDC3 LNX2 INTS12 ERLEC1 NDUFAB1 SNX19 SLC35A1 STIP1 P4HTM TANGO6 MAP7D1 DARS1 PPP3CC LMAN1L UBC VPS25 AIFM3 NUBP1 RHBDD1 SERHL MIR150 PSME1 EIF1AX
TBCC AKAP10 SPRTN TMEM38A NDUFAF3 ARAF MARS2 CDC14A SMAD4 CYREN PIGQ EFCAB12 LANCL2 HACL1 RBM8A E2F5 FBXW11 HAUS4 PTGER1 RNFT1 USP51 GABPB1 CCR10 STX11 HAUS6
CDK2AP1 ZNF324 NUDT19 PBX2 CCDC28B TIMCC DCDC2B ABCB7 PCID2 RBM45 ZBTB2 MOGS MIR200C BIRC5 BBS10 PTPN11 DUSP1 THOC3 RAB5A RNF157 FLAD1 AIRN ST3GAL4 SCAMP4 DDIT4
SSH2 CNOT9 TBL2 C6orf47 MAP6D1 GOLPH3L SLC43A2 MPND RPAIN SNORD67 POLR2L CSPG5 UBE2A LHB NAT10 PHPT1 POLE2 SLC16A13 MANF TIMMDC1 RPL15 ZNF282 MTX2 FXYD4 VCPIP1
ZWILCH MOB3A GZF1 CPEB2 ULK1 SNORD83B CCDC85B NEU1 MRPL40 GEMIN7 POLR1HASP ZNF646 GCLM ZNF382 HLA-DMB NCDN RHOG NCOA4 DPAGT1 FAM194C MIDEAS PIP4P1 HLA-DMA SLC41A1 LIG3
NADK2 LUC7L3 RMDN2 ADPRH RELB ERCC8 SMG5 AMT EIF3B ALKBH6 PURA B4GALNT1 MED28 TEX22 TMED1 TNIP2 TAPBPL ZNF605 DHX40 RPA2 PPFIA3 CTNNAL1 SOX15 TMPPE ETFB
PRRT2 REX1BD SERPINI1 GTF2H4 MMUT OAZ2 POLR3D PRPF3 KDM2A GMPR2 FBXO33 C11orf24 HSD3B7 CPSF6 RALY DALRD3 GLS2 PIGG RARRES2 CRTAP NACAD DGAT2L6 TMEM183A ORC2 ZNF639
CST3 TDP2 ANKZF1 DYNC1H1 NEURL4 RLF DUSP5 CBLN3 TCEANC MIR126 ZFAND4 PSMA2 PIAS4 MSN GPATCH3 MICAL1 YJU2 PDIA3 PPM1B NAA80 TUBB6 EIF4EBP1 TMEM11 SNAPC2 TMEM106A
CENPH EXTL2 ZMIZ2 TIPIN SLC33A2 UTP23 ISCA1 SWT1 PNPLA6 PCBD2 TAF3 CCNYL1 EXOC8 MAMDC4 DHFR CHID1 MCM6 TFB1M MIEF1 LRRC58 SMIM22 PHTF2 ZNF865 TARBP2 RARS2
PLPBP SLC61A1 ZNF878 ACP2 SHD ZBTB12 PTPRCAP KAT14 WDR4 XPO5 KCTD12 NTMT1 SIVA1 PFKFB4 TMEM69 TSC22D2 USP7 ATP5MC1 SH3PXD2B SLC29A3 COX5B WARS1 ARL15 RILP ORC4
SCARF1 MIR26B METTL6 LHX3 FBXW9 TPGS1 PAQR6 FBL ZFAND1 ACOT8 E4F1 NCBP2 SEBOX GPR19 GNRH1 FXR2 CYB5R3 DIAPH1 BLOC1S4 SMURF2 SCN1B PPIL2 GTF2H5 CD2AP SMAD5
HAL CTNNB1 HPDL DDN GTF2IRD2 PRKACB VPS26C NFYB AKR7A2 IL6R CYB5D2 ENDOG TUSC2 SLC25A1 EWSR1 IARS2 GABPB2 LIN7B SMG6 NDUFB5 DCK HDDC2 COG8 HIGD1A PLEKHA4
TOR2A NLE1 ZNF846 BAK1 MIR92B PSMD2 NIPSNAP3B LARP1B PGAM2 COPS7A CDK5 EML3 ZPBP2 TMSB10 MAN1B1 ADAM17 BLMH ERCC3 PKNOX1 SNORD35A CDC20 POLR2D FGFR1OP2 SNORD65 PRRC2C
ANKRD12 LRRC4 TRIM27 CRKL PLEKHM2 GID4 HYPK LSM14B ZFP36 TMEM14C ZBTB7A RTF2 TTLL3 AMN LOC102723545 FUCA1 EXOSC10 COP1 AHSA1 SLC35B2 MAP2K5 DNAJA3 CLK3 SLC25A22 KHDRBS1
TBC1D5 GNB1L RPAP3 CAT KPNA2 TRMT2A OTUD7B RBM42 CPNE2 KHSRP RNF115 CCDC167 HIRA ANKLE1 BCL2L12 TFEB PPP1R15B DGCR2 PARD6A RSL24D1 ARCN1 BPTF CCDC25 UNC50 NAP1L4
YTHDC2 NT5C3B HYKK RALGPS2 ZNF267 LITAF NDUFA10 RPP25L ATG4A ACTR8 NDUFB6 NADK WIZ CTSW ALG8 BTAF1 RRP15 TST RPA1 RPUSD3 BAHD1 MICU3 GUCA1B TMEM248 CYB561D1
FYN CDC73 DIS3L PACS1 AKR1B10 SIKE1 LRRC8A MAGEH1 ORC3 RBM27 RHOT2 LUC7L KCTD20 SETD1A DDX6 IL2RG FANCC NEDD1 TSSC4 VWA7 SERINC4 TMEM50A SLC35C1 ARMC10 BRD8
HGS SLC16A1 GLRX5 HTRA4 COA7 STOML3 MRPL42 PSMB1 NCAPH2 CHKB SLC5A3 PPP1CB MRPL24 FLCN DUSP13B TFRC ZDHHC4 TPP2 NPPA VPS52 SLC27A3 RCBTB2 MIR599 HEATR6 SAV1
ATAD2B EMSY MICU2 UBE2W QSER1 TRMT6 CYTH4 SNX29 MED21 ID3 RNASEH2C SP140 NRM TSPAN5 MRFAP1 H2BC14 DCUN1D1 DUSP4 FBXL6 SMCHD1 NUDT4 DDT PSD TRIM37 ARPP19
EIF4H ZHX3 THEM6 C15orf62 ELK1 CLASP1 KCNQ5 POLR3GL CKS1B MGA BAIAP2L2 MAN1A1 VAMP3 SNORA64 FBXO6 SPATA25 NFIL3 MSL1 ATMIN RFC4 NOPCHAP1 TTF2 CDK17 DLST HLA-E
PI4KB LCMT2 COX8A AXIN2 ITGA2B ATP6V0E1 SESN2 SUPT16H MAP3K3 BAG5 UBXN2A LRRC1 SNRPB IRAK1 LIMS1 PARN HSD17B1 MAPK12 CUTA GNAI3 NOAZFP RHNO1 PTPN12 EPC1 CSTF1
CDK16 NDUFB11 SNX17 RNF5 THYN1 UBE2D2 ACP1 TAGLN2 FBXL18 MRPL39 TIMM17B GALNT4 DDOST SPPL3 HSPA14 ZBTB1 DR1 MIR296 TOR1AIP2 APEH ZDHHC17 B3GALT4 MRPL10 OSCP1 ORC5
H3C7 CDCA3 RANBP3 TBC1D22A RNF181 KDM5B ZNF800 SKIL ELP5 CRTC2 SFN SPAG7 MTFP1 GSTT2 C1orf52 SREBF1 XPOT FEM1A PNPLA7 USP20 SPCS1 LSM14A POU2AF1 BRI3BP HSD17B7
ACYP1 BFAR TLNRD1 MIR23A AUP1 METTL21A TWF2 CAAP1 HLA-DQB1 FEM1B INPP5E SMN1 ERCC6 SWI5 TOP3A SLC25A28 AMPD1 TMEM120B CDCA7L PIGW SP3 ABTB2 H3C6 TECPR2 NFX1
RPAP2 MBTPS2 SH2B3 HIPK3 CSF2RBP1 TSTD1 SET PSMD4 GPN3 PHIP ADPRM SNORD110 CHPF ARL6IP1 SIL1 ZNF593 PRAF2 PELP1 MAGEE1 RXFP4 SOD2 LRRC14B CHUK SAMD8 TIMM8B
ADTRP CAMTA1 RFESD INHBE CEP68 SPTLC1 PPP1R3F PMPCA MED20 RCOR3 NAXD CDCA8 FKRP ZBTB14 TSPAN32 TUBG1 RINT1 FDFT1 PAF1 MSH3 STAC3 MYD88 TRAPPC11 HAX1 SLC39A2
SDHD ZNF799 CISD3 HTT ROPN1L DIRAS2 VSIG10 TAPBP MND1 TMEM186 GAPDH KRTCAP3 HCFC2 PSMD10 NCAPD3 SIDT2 S100A1 SNRPD2 LIN37 PURB ACSL4 CLDN15 TBC1D10A HNRNPM RPRD2
FASTKD3 EBF4 TM9SF3 ZC3H12D GPR153 PDCL NT5DC3 CSTB CANX DXO A3GALT2 TBCE PSMB10 STK35 TTC36 AP5Z1 EDF1 TOMM22 PHF23 WIPI2 UVSSA RPUSD4 ZSCAN12 CDADC1 HLCS
P4HA1 FABP1 FBXO36 IMPACT THEM4 RNF4 IL17C EIF2B3 HAPSTR1 FAM114A2 TMEM203 HSD17B10 BANF1 MAN2B1 NFKBID ANP32B CEP85 MORC2 AARS2 ZKSCAN7 RPAP1 PTPMT1 CCDC125 THAP3 ZNF628
GRPEL2 ZRSR2 PRKCA BACH1 MTTP DDHD1 EIF3L ZFPM1 ENSA CYP51A1 TMC8 BTBD19 TMEM39B HOXA2 ANKRD13A VEGFB JAK1 GAMT H2AC21 PGBD1 ZNF219 H3C3 APEX2 AXIN1 TICAM1
CLCN7 MAP2K3 ARPC4 CORO2A DNM1L RNF34 PREX1 TBCB DHDDS MIR132 KPTN SPR PTPN1 RFT1 MRPS18B PUF60 SMPD2 ZC3H6 TBL1X PDCL3 PSME2 NYAP1 CCDC93 HSPB9 CDC42EP4
RBBP7 PSMG2 SLAIN2 TAGLN C1QL4 LIN9 FBXL3 TMEM134 DVL2 ESRP2 EMC1 JMJD7 DERL2 SNORD53 CDC37L1 UBA6 CCDC88B SRSF4 PPCS MARK3 MYH9 CDC25B CCDC77 SCARNA2 ZCCHC17
CSNK2A1 NDUFB7 RCOR1 SAP25 MTERF2 LMAN2 SNRPA1 YBEY PABIR1 DDX11 MUTYH DNAJB2 PLEKHB2 DCLK2 ANKRD9 FKBP4 TMEM128 UBA1 CISD2 PNLDC1 CTH ABHD16A PMM1 HMBS ANKRD11
HIGD1B UMPS TBR1 GRB2 MAP1S SLURP1 SARNP TENT4B NDEL1 MOB2 LAT2 YY1 NAA15 MEMO1 PDCD2 MPC2 DYNLT4 EIPR1 HDAC6 INKA1 TDRD3 CCNI RBX1 WDR25 NCLN
FUNDC2 ZNF346 VPS16 STK24 RNF151 CLN5 CAMSAP2 KICS2 SLK PCNA RPS2 CBX8 BLTP3A PER3 FTL MRI1 SELENOO MOB1B TEX10 PSAT1 ESD RAB43 PIGL KMT5B TRAPPC12
KRIT1 CLIC3 GALR3 MIR335 TRPM4 SGSM2 DNAJA4 NSMF RDX FNDC3A SLC47A1 PPP1R2 SNRNP70 PCBP1 PITHD1 YME1L1 NPRL2 SUPT3H MOCS3 PSD4 RNF135 HDLBP ING2 PPM1A DDX51
GATD1 ALDOA BCS1L COPA SP4 GTF2E1 USP28 IMMP2L JPX TRIM33 MSANTD2 COX4I1 PPP1R16B MBD6 MKRN1 ARID1A B4GALT3 DDX54 ELL SKI MOB1A RNF31 SURF4 CD37 NMB
TTC3 LIG1 HINFP PRAM1 FBXL8 WASHC1 GUCA2A MIR23B MMAA FGD2 DEDD RC3H1 ZDHHC5 ATP6AP2 MIIP KXD1 DHRS11 KPNA1 FGL2 AEBP2 DDHD2 RPS6KA3 TOR1AIP1 CCDC134 MLX
DNTTIP2 KDM6A CYP27B1 SNORD32A CTBP1 SLC20A1 IPO9 CHD1L TP53BP2 UBE2I OSTC TRNAU1AP RUNX3 PISD GSPT1 ARHGAP27 ELOC UCK1 ANKRD63 RNF111 PLEKHO2 TENT5A UFL1 TTC7A NDUFS5
PPOX CD46 TXLNA SLC9A1 UBAP2L C17orf107 FKBP8 CRAT PUS7 FAM193A SRP68 SART1 EIF4G3 DCAF12 PRR7 SLC35H1 GSTCD TRMT61B PEX1 TUG1 PPAT CLASP2 MARS1 PRRC2A AHR
GOLGA1 SHMT2 MRPS21 TSC2 PRP4K CTSS ETFDH CLK2 POU2F1 CD164 SLFN12 CD19 MIR210 DPP9 ZBED4 GPATCH2L SHISA4 ZMAT3 ACAD8 AS3MT FLOT1 PRIMPOL GID8 TOMM70 ZMYM1
